Immature neuron, Brain
Mus musculus, CellMarker 2.0

Cell Ontology: CL:0000540
Papers: Suppression of cytochrome P450 reductase expression promotes astrocytosis in subventricular zone of adult mice. Neuroscience letters 2013 (PMID 23727388) | Expression of Cntn1 is regulated by stress and associated with anxiety and depression phenotypes. Brain, behavior, and immunity 2021 (PMID 33737174)
Tissue: Brain
Condition: normal

Marker genes (1):
- Dcx (doublecortin): experiment (PMID 23727388, 33737174)
